Disease: Congenital anomaly of cartilage
Species: Homo sapiens
Database: DisGeNET, all sources
UMLS: C0008449
Class: Disease or Syndrome

Score 0.1 to 0.3 (3):
ATF2 TGFB2 TGFBR1

Score below 0.1, mostly text-mined (6):
- ACAN (aggrecan)
- COL1A2 (collagen type I alpha 2 chain)
- COL2A1 (collagen type II alpha 1 chain)
- FGF4 (fibroblast growth factor 4)
- IGF1 (insulin like growth factor 1)
- CUL7 (cullin 7)
